# increased brown fat cell lipid droplet size

Organism: Mus musculus
Source: Mouse Genome Informatics, Mammalian Phenotype annotations of single-gene genotypes

increase in the size of the multiple small droplets of triglycerides found in brown adipocytes

Genes whose perturbation gives this phenotype (10):
- C2cd5 (C2 calcium-dependent domain containing 5): C2cd5<Gt(IST12020E4)Tigm>/C2cd5<Gt(IST12020E4)Tigm> PMID:29378832
- Cav1 (caveolin 1, caveolae protein): Cav1<tm1Mls>/Cav1<tm1Mls> PMID:15734843
- Ehd2 (EH-domain containing 2): Ehd2<tm1.1Cbm>/Ehd2<tm1.1Cbm>
- Esrra (estrogen related receptor, alpha): Esrra<tm1Vgi>/Esrra<tm1Vgi> PMID:17229846
- Fgl1 (fibrinogen-like protein 1): Fgl1<tm1Cuko>/Fgl1<tm1Cuko> PMID:23483972
- Gnas (GNAS complex locus): Gnas<tm1Lsw>/Gnas<+> PMID:10712433
- Lep (leptin): Lep<m1Yst>/Lep<m1Yst> PMID:21151569
- Lipa (lipase A, lysosomal acid type): Lipa<tm1Hodu>/Lipa<tm1Hodu> PMID:11290820
- Plac8 (placenta-specific 8): Plac8<tm1Bhk>/Plac8<tm1Bhk> PMID:21982742; Plac8<tm1Bhk>/Plac8<+> PMID:21982742
- Sln (sarcolipin): Sln<tm1Peri>/Sln<tm1Peri> PMID:22961106

Identifier: MP:0009124
Synonyms: increased brown adipocyte lipid droplet size; increased brown lipocyte lipid droplet size
Parent terms: is a abnormal brown fat cell lipid droplet size
